Organism: Homo sapiens
Source: Probes & Drugs

Targets (4):
- AKT1 (AKT serine/threonine kinase 1): biochemical pActivity 8.82
- PRKACA (protein kinase cAMP-activated catalytic subunit alpha): biochemical pActivity 7.75
- PRKACB (protein kinase cAMP-activated catalytic subunit beta): biochemical pActivity 7.75
- PRKACG (protein kinase cAMP-activated catalytic subunit gamma): biochemical pActivity 7.75

Compound: PD081225
